Organism: Homo sapiens
Source: miEAA, miRPathDB GO Biological process mature

microRNAs (35):
hsa-miR-214-3p hsa-miR-1233-5p hsa-miR-125b-5p hsa-miR-6731-5p hsa-miR-513a-3p hsa-miR-34c-5p hsa-miR-135a-5p hsa-miR-205-5p hsa-miR-30a-3p hsa-miR-29b-3p hsa-miR-5587-3p hsa-miR-3606-3p hsa-miR-221-3p hsa-miR-30e-3p hsa-miR-125a-5p hsa-miR-34a-5p hsa-miR-193b-3p hsa-miR-222-3p hsa-miR-21-5p hsa-miR-429 hsa-miR-5003-5p hsa-miR-29a-3p hsa-miR-193a-3p hsa-miR-181b-5p hsa-miR-148a-3p
hsa-miR-223-3p hsa-miR-513c-3p hsa-miR-33b-5p hsa-miR-8085 hsa-miR-892b hsa-miR-200c-3p hsa-miR-200b-3p hsa-miR-33a-5p hsa-miR-92a-2-5p hsa-miR-30a-5p

microRNA set: protein insertion into mitochondrial membrane involved in apoptotic signaling pathway
